GO term: NAD+-protein-serine ADP-ribosyltransferase activity
Species: Homo sapiens
Database: Gene Ontology annotations
Description: Catalysis of the reaction: L-seryl-[protein] + NAD+ = H+ + nicotinamide + O-(ADP-D-ribosyl)-L-seryl-[protein].
Identifier: GO:0140805
Parent terms: is a NAD+-protein mono-ADP-ribosyltransferase activity
Child terms with annotated genes: NAD+-histone H2BS6 serine ADP-ribosyltransferase activity (1); NAD+-histone H3S10 serine ADP-ribosyltransferase activity (1)
Aspect: molecular function
Evidence codes: EXP inferred from experiment; IDA direct assay; IEA electronic annotation

Genes annotated directly (2):
- PARP2 (poly(ADP-ribose) polymerase 2): enables, IDA PMID:28190768; IDA PMID:32028527; IDA PMID:32939087; IDA PMID:34108479; 3 more
- PARP1 (poly(ADP-ribose) polymerase 1): enables, EXP PMID:27067600; EXP PMID:27256882; IDA PMID:28190768; IDA PMID:29234005; 12 more
